GO term: anterior/posterior pattern specification
Species: Homo sapiens
Database: Gene Ontology annotations
Description: The regionalization process in which specific areas of cell differentiation are determined along the anterior-posterior axis. The anterior-posterior axis is defined by a line that runs from the head or mouth of an organism to the tail or opposite end of the organism.
Identifier: GO:0009952
Parent terms: is a regionalization
Child terms with annotated genes: somitogenesis (19); thorax and anterior abdomen determination (5); compartment pattern specification (1); anterior/posterior axis specification (41); rostrocaudal neural tube patterning (3); neural plate anterior/posterior regionalization (4); embryonic heart tube anterior/posterior pattern specification (2)
Aspect: biological process
Evidence codes: IBA biological aspect of ancestor; IEA electronic annotation; IMP mutant phenotype; ISS sequence or structural similarity

Genes annotated directly (5):
- ACVR2B (activin A receptor type 2B): involved in, IMP PMID:9916847
- CELSR2 (cadherin EGF LAG seven-pass G-type receptor 2): involved in, IEA
- HOXD3 (homeobox D3): involved in, ISS; IBA
- CER1 (cerberus 1, DAN family BMP antagonist): involved in, ISS PMID:10049596
- PCSK5 (proprotein convertase subtilisin/kexin type 5): involved in, IMP PMID:18519639

Genes annotated directly: involved in, IBA (31):
BHLHE41, HES7, HOXB5, HOXB3, HES3, HOXD4, HOXD9, HOXA4, HOXA6, HELT, HOXB6, HOXA5, HOXB7, HOXA3, HOXC6, HOXA7, HOXB4, BHLHE40, HOXC4, HES4, HES2, HEYL, HOXA9, HES6, HOXB9,
HOXC9, HEY2, HEY1, HOXC5, HES1, HES5

Genes annotated directly: involved in, ISS (7):
- TBX1 (T-box transcription factor 1)
- HHEX (hematopoietically expressed homeobox)
- TGFBR1 (transforming growth factor beta receptor 1)
- BMPR2 (bone morphogenetic protein receptor type 2)
- LHX1 (LIM homeobox 1)
- SMAD2 (SMAD family member 2)
- CYP26C1 (cytochrome P450 family 26 subfamily C member 1)

Further genes annotated to more specific terms (60):
- ATP6AP2 (ATPase H+ transporting accessory protein 2)
- TDRD7 (tudor domain containing 7)
- KDM2B (lysine demethylase 2B)
- CDX4 (caudal type homeobox 4)
- BMP2 (bone morphogenetic protein 2)
- FZD5 (frizzled class receptor 5)
- MESP1 (mesoderm posterior bHLH transcription factor 1)
- TDRKH (tudor and KH domain containing)
- TDRD1 (tudor domain containing 1)
- TBXT (T-box transcription factor T)
- PRICKLE1 (prickle planar cell polarity protein 1)
- DAND5 (DAN domain BMP antagonist family member 5)
- DDIT3 (DNA damage inducible transcript 3)
- SEMA3C (semaphorin 3C)
- LEFTY1 (left-right determination factor 1)
- LEFTY2 (left-right determination factor 2)
- PLXNA2 (plexin A2)
- CRB2 (crumbs cell polarity complex component 2)
- MESP2 (mesoderm posterior bHLH transcription factor 2)
- WNT5A (Wnt family member 5A)
- NKX3-1 (NK3 homeobox 1)
- TASOR (transcription activation suppressor)
- SHH (sonic hedgehog signaling molecule)
- CDX2 (caudal type homeobox 2)
- TDRD6 (tudor domain containing 6)
- LFNG (LFNG O-fucosylpeptide 3-beta-N-acetylglucosaminyltransferase)
- FOXB1 (forkhead box B1)
- TDRD5 (tudor domain containing 5)
- RIPPLY2 (ripply transcriptional repressor 2)
- PPP2R3A (protein phosphatase 2 regulatory subunit B''alpha)
- PLD6 (phospholipase D family member 6)
- CDX1 (caudal type homeobox 1)
- PBX3 (PBX homeobox 3)
- DCANP1 (dendritic cell associated nuclear protein 1)
- NEUROG1 (neurogenin 1)
- WT1 (WT1 transcription factor)
- COBL (cordon-bleu WH2 repeat protein)
- TCAP (titin-cap)
- KRIT1 (KRIT1 ankyrin repeat containing)
- CRIPTO (cripto, EGF-CFC family member)
- NOG (noggin)
- OTX2 (orthodenticle homeobox 2)
- TBX3 (T-box transcription factor 3)
- TAF10 (TATA-box binding protein associated factor 10)
- TBX18 (T-box transcription factor 18)
- GATA4 (GATA binding protein 4)
- DLL1 (delta like canonical Notch ligand 1)
- FOXA2 (forkhead box A2)
- FOXC2 (forkhead box C2)
- SKI (SKI proto-oncogene)
- SIX2 (SIX homeobox 2)
- BASP1 (brain abundant membrane attached signal protein 1)
- SSBP3 (single stranded DNA binding protein 3)
- FOXC1 (forkhead box C1)
- TIFAB (TIFA inhibitor)
- RIPPLY1 (ripply transcriptional repressor 1)
- WNT8A (Wnt family member 8A)
- HOXD8 (homeobox D8)
- ZIC3 (Zic family zinc finger 3)
- WLS (Wnt ligand secretion mediator)
